Organism: Dictyostelium discoideum
Source: Gene Ontology annotations
Aspect: molecular function
Evidence codes: IBA biological aspect of ancestor

Genes annotated directly: enables, IBA (6):
- vps13D (vacuolar protein sorting-associated protein 13 family protein)
- vps13E (vacuolar protein sorting-associated protein 13 family protein)
- vps13F (vacuolar protein sorting-associated protein 13 family protein)
- vps13A (vacuolar protein sorting-associated protein 13 family protein)
- vps13B (hypothetical protein)
- tipC (hypothetical protein)

Further genes annotated to more specific terms (2):
DDB_G0292832 slmo

GO term: phospholipid transfer activity
Removes a phospholipid from a membrane or a monolayer lipid particle, transports it through the aqueous phase while protected in a hydrophobic pocket, and brings it to an acceptor membrane or lipid particle.
Identifier: GO:0120014
Synonyms: phospholipid carrier activity
Parent terms: is a lipid transfer activity
Child terms with annotated genes: phosphatidic acid transfer activity (2)
